Organism: Homo sapiens
Source: Human Phenotype Ontology gene annotations

Genes with this phenotype in their diseases (1):
- OCRL (OCRL inositol polyphosphate-5-phosphatase): Oculocerebrorenal syndrome of Lowe (ORPHA:534, occasional)

Phenotype: Hypoammonemia
A decreased concentration of ammonia in the blood.
Identifier: HP:0100493
Parent terms: is a Abnormal circulating nitrogen compound concentration
